GO term: vacuolar lumen
Species: Macaca mulatta
Database: Gene Ontology annotations
Description: The volume enclosed within the vacuolar membrane.
Identifier: GO:0005775
Parent terms: is a intracellular organelle lumen; part of vacuole
Child terms with annotated genes: autophagosome lumen (1); azurophil granule lumen (5); lysosomal lumen (34); autolysosome lumen (1)
Aspect: cellular component
Evidence codes: IEA electronic annotation

Genes annotated directly (1):
- CLN5 (CLN5 lysosomal BMP synthase): located in, IEA

Further genes annotated to more specific terms (41):
- A0A5F7Z9Q7
- ACAN (aggrecan)
- ACP2 (acid phosphatase 2, lysosomal)
- BCAN (brevican)
- CTSK (cathepsin K)
- CTSS (cathepsin S)
- DAPK2 (death associated protein kinase 2)
- ELANE (elastase, neutrophil expressed)
- EPDR1 (ependymin related 1)
- FASLG (Fas ligand)
- FUCA1 (alpha-L-fucosidase 1)
- FUCA2 (alpha-L-fucosidase 2)
- GAA (alpha glucosidase)
- GBA1 (glucosylceramidase beta 1)
- GPC1 (glypican 1)
- GPC2 (glypican 2)
- GPC3 (glypican 3)
- GPC4 (glypican 4)
- GPC5 (glypican 5)
- GPC6 (glypican 6)
- GZMM (granzyme M)
- HEXA (hexosaminidase subunit alpha)
- HEXB (hexosaminidase subunit beta)
- IDS (iduronate 2-sulfatase)
- IDUA (alpha-L-iduronidase)
- LGMN (legumain)
- MAN2B1 (mannosidase alpha class 2B member 1)
- MAN2B2 (mannosidase alpha class 2B member 2)
- NAGLU (N-acetyl-alpha-glucosaminidase)
- NCAN (neurocan)
- NEU1 (neuraminidase 1)
- NEU4 (neuraminidase 4)
- NPC2 (NPC intracellular cholesterol transporter 2)
- NSG1 (neuronal vesicle trafficking associated 1)
- PDGFRB (platelet derived growth factor receptor beta)
- PLD3 (phospholipase D family member 3)
- RNASET2 (ribonuclease T2)
- SCARB2 (scavenger receptor class B member 2)
- SGSH (N-sulfoglucosamine sulfohydrolase)
- SNRNP70 (small nuclear ribonucleoprotein U1 subunit 70)
- VCAN (versican)
